vitamin D receptor signaling pathway (GO:0070561)
Mus musculus, miEAA, GO Annotations indirect mature

microRNAs (18):
mmu-miR-1187, mmu-miR-1198-5p, mmu-miR-129-5p, mmu-miR-206-3p, mmu-miR-297a-5p, mmu-miR-297b-5p, mmu-miR-297c-5p, mmu-miR-298-5p, mmu-miR-377-3p, mmu-miR-466a-5p, mmu-miR-466d-5p, mmu-miR-466e-5p, mmu-miR-466i-5p, mmu-miR-466k, mmu-miR-466l-5p, mmu-miR-466p-5p, mmu-miR-511-3p, mmu-miR-675-3p
